Organism: Caenorhabditis elegans
Source: Gene Ontology annotations
Aspect: molecular function
Evidence codes: IBA biological aspect of ancestor; IEA electronic annotation; ISS sequence or structural similarity

Genes annotated directly (2):
- F23H11.2 (TATA box-binding protein-associated factor RNA polymerase I subunit B): enables, IEA; ISS; IBA
- Y48E1B.3 (Geranylgeranyl transferase type I subunit beta;Geranylgeranyl transferase type-1 subunit beta;Prenyltransferase alpha-alpha toroid domain-containing protein): enables, IBA

GO term: RNA polymerase I core promoter sequence-specific DNA binding
Binding to a regulatory region composed of the transcription start site and binding sites for transcription factors of the RNA polymerase I transcription machinery. This site is often referred to as the CORE element. In mammalian cells, the CORE element functions in conjunction with the Upstream Control Element (UCE), while in fungi, protozoa, and plants, the CORE element functions without a UCE.
Identifier: GO:0001164
Synonyms: RNA polymerase I CORE element sequence-specific DNA binding
Parent terms: is a core promoter sequence-specific DNA binding; is a RNA polymerase I transcription regulatory region sequence-specific DNA binding
